Organism: Caenorhabditis elegans
Source: Gene Ontology annotations
Aspect: molecular function
Evidence codes: IBA biological aspect of ancestor

Genes annotated directly (1):
- xpc-1 (XPC (Xeroderma Pigmentosum group C) DNA repair gene homolog): enables, IBA

Further genes annotated to more specific terms (8):
rfs-1, msh-6, mlh-1, pms-2, msh-5, him-14, rad-51, msh-2

GO term: DNA damage sensor activity
A molecule that recognises toxic DNA structures, for example, double-strand breaks or collapsed replication forks, and initiates a signaling response.
Identifier: GO:0140612
Synonyms: DNA damage sensing activity
Parent terms: is a molecular sensor activity
Child terms with annotated genes: ATP-dependent DNA damage sensor activity (8)
